Organism: Homo sapiens
Source: Harmonizome dataset Pathway Commons Protein-Protein Interactions
Set type: interacting protein
Association: protein-protein associations from low-throughput or high-throughput protein-protein interaction data
Measurement: association by data aggregation

Genes (945):
ABCF1, ABCF3, ABR, ACAP2, ACOT11, ACTB, ACTL6A, ACTN4, ACTR1A, ACTR2, ADAM10, ADAR, ADNP, ADRM1, AFG2A, AGK, AHNAK, AIDA, AKAP8, AKT1S1, ANAPC1, ANAPC2, ANAPC7, ANKRD11, ANLN,
ANXA1, ANXA11, ANXA2, ANXA3, ANXA4, ANXA5, ANXA6, ANXA7, ANXA9, AP1B1, AP1G1, AP1M2, AP2A1, AP2B1, AP3D1, ARAP1, ARCN1, ARF1, ARF4, ARFIP1, ARGLU1, ARHGAP35, ARHGAP8, ARHGEF1, ARHGEF10L,
ARHGEF2, ARID1A, ARL1, ARL2, ARL6IP1, ARL8A, ASAH1, ASPSCR1, ATG5, ATG7, ATM, ATP6V0C, ATP6V0D1, ATP6V1A, ATP6V1B2, ATP6V1C1, ATP6V1C2, ATP6V1D, ATP6V1E1, ATP6V1G1, ATP6V1H, AURKA, AURKB, BARD1, BAZ1A,
BAZ1B, BCAP29, BCAP31, BCAS2, BCCIP, BCLAF1, BET1, BID, BIN1, BLOC1S5, BLOC1S6, BRCA1, BRD2, BRD4, BRD7, BRD8, BTAF1, BUB1, BUB1B, BUB3, BZW1, CAB39, CACYBP, CADPS2, CALR,
CANX, CAPG, CAPZA1, CARD10, CASK, CCDC50, CCNB1, CCND1, CCT2, CCT3, CCT4, CCT5, CCT6A, CCT7, CCT8, CDC16, CDC20, CDC23, CDC27, CDC42, CDC42BPB, CDC5L, CDC73, CDIPT, CDK1,
CDK2, CDK4, CDK5, CDK6, CDK9, CDKN2AIP, CENPV, CFL1, CHD1L, CHD3, CHD4, CHD8, CHEK1, CHERP, CHMP1A, CHMP1B, CHMP2A, CHMP5, CHP1, CHUK, CISD2, CKAP5, CLASP1, CLINT1, CLTA,
CLTC, CNN2, CNOT1, CNOT10, CNOT12, CNOT3, CNPY3, COG3, COG4, COMMD3, COPA, COPB1, COPB2, COPE, COPG1, COPG2, COPS5, COPZ1, CPNE1, CPNE3, CPSF2, CPSF3, CPSF7, CRK, CSE1L,
CSNK1A1, CSNK2A2, CSTF3, CTNNA1, CTNNB1, CTNND1, CUL1, CWC15, DCTN2, DCTN3, DDB1, DDX17, DDX19A, DDX19B, DDX39A, DDX39B, DDX3X, DDX41, DDX42, DDX47, DDX5, DDX6, DEPDC7, DGKK, DGKQ,
DIAPH1, DIDO1, DMAP1, DNAJA1, DNAJC8, DNM1L, DNM2, DNMBP, DOCK1, DOCK5, DOCK6, DOCK8, DRG1, DSP, DST, DTYMK, DUSP3, DYNC1H1, DYNC1I2, DYNC1LI1, DYNC1LI2, ECSIT, ECT2, EDC4, EEF1A1,
EFTUD2, EHD1, EHD4, EHMT1, EIF2B1, EIF2B2, EIF2B3, EIF2B4, EIF2B5, EIF2D, EIF2S3, EIF3B, EIF3G, EIF3I, EIF4A1, EIF4A2, EIF4A3, EIF4G2, EIF5B, EIF6, ELAVL1, ELF2, ELMO3, ELP1, ENAH,
EPB41L2, EPB41L3, EPHA2, EPPK1, EPS8, EPS8L2, EPS8L3, ERAL1, ERCC1, ERCC6L, ERGIC1, ERGIC3, ERLIN1, ERLIN2, ETF1, ETV6, EWSR1, EXOC1, EXOC2, EXOC3, EXOC4, EXOC5, EXOC6, EXOC7, EXOC8,
EXOSC10, FAF1, FANCD2, FANCI, FASN, FEN1, FERMT1, FGD4, FHOD1, FIP1L1, FLNB, FLOT1, FNBP1L, FRMPD3, FUS, FZR1, GAA, GAPDH, GATAD2A, GBF1, GCN1, GDI2, GEMIN4, GEMIN6, GIGYF2,
GLYR1, GMPS, GNA11, GNAI1, GNAI2, GNAI3, GNAS, GNB1, GNB3, GOLGB1, GOLIM4, GOLPH3, GOPC, GOSR1, GOSR2, GPRC5A, GPS2, GRB2, GRIPAP1, GSDME, GSK3B, GTF2I, GTF3C2, GTF3C5, GTPBP1,
GULP1, H1-10, HAUS7, HBS1L, HCFC1, HDAC1, HDAC2, HDAC9, HDLBP, HELLS, HGS, HIC2, HIP1R, HIRA, HLA-C, HLTF, HMMR, HNF4A, HNRNPA2B1, HNRNPC, HNRNPF, HNRNPH1, HNRNPK, HNRNPM, HNRNPU,
HOOK1, HSP90AA1, HSP90AB1, HSP90B1, HSPA12A, HSPA1B, HSPA5, HSPA6, HSPA8, HSPB1, HSPD1, HTT, HUWE1, IKBKB, IKBKG, ILF2, ILKAP, INTS1, INTS3, INTS6, INTS8, IPCEF1, IPO5, IPO7, IPO9,
IQGAP1, IQGAP2, IQGAP3, IST1, ITPK1, JAK1, KANSL1, KDM1A, KHDRBS1, KIF11, KIF1A, KIF20B, KIF21A, KIF2A, KIF2C, KIF4A, KIF5B, KIFC1, KLC1, KLC2, KLC4, KNL1, KPNA1, KPNA2, KPNB1,
LAMP1, LAS1L, LENG9, LGMN, LGR5, LIMS1, LIN7C, LMNA, LMO7, LRCH4, LRP10, LRRC1, LRRC40, LRWD1, MACF1, MAD1L1, MAD2L1, MAGEE2, MAP2K3, MAP2K4, MAP2K7, MAP7, MAPK1, MAPK14, MAPK3,
MAPK7, MAPK8, MAPK8IP3, MAPKAPK3, MAPRE1, MARK2, MATR3, MCM2, MDN1, MED12, MED12L, MED16, MED4, MELK, MKI67, MOSPD2, MPP2, MRE11, MRPL53, MSH2, MSH6, MTA2, MTA3, MTOR, MTREX,
MVP, MYBBP1A, MYH9, MYO15B, MYO7B, MYOF, NACC1, NAP1L1, NAPG, NAT10, NBN, NCAPD2, NCAPG, NCAPH, NCK1, NCOR1, NDC80, NDUFA7, NELFB, NF1, NFKB2, NIBAN2, NIPBL, NONO, NOP2,
NPM1, NRAS, NRBP1, NRF1, NRG1, NSF, NSMCE3, NSUN5, NUDC, NUDT21, NUF2, NUP107, NUP155, NUP50, NUP93, ORC2, ORC3, OSBP, OSBPL10, OXSR1, PAK4, PARP1, PARVA, PARVB, PCBP1,
PCBP2, PCNT, PDCD4, PDCD6, PDCD6IP, PDLIM7, PDS5A, PDS5B, PELO, PFKM, PFKP, PGAM5, PHB1, PHB2, PHGDH, PICALM, PIK3C2B, PIK3R1, PIN1, PITPNA, PITPNB, PKN2, PLA2G4A, PLA2G4B, PLEC,
PLEK2, PLEKHA2, PLEKHA5, PLEKHA7, PLEKHF2, PLEKHG3, PLEKHH1, PLIN3, PLK1, PLRG1, PLS1, PNN, POLD1, POLR1C, POLR3D, POLR3E, PPFIA1, PPIF, PPM1A, PPM1D, PPP1CA, PPP1CB, PPP1R7, PPP1R9B, PPP2CA,
PPP2R1A, PPP4R3A, PPP5C, PRAF2, PRCC, PRKAB1, PRKAG1, PRKAR2A, PRKCD, PRKDC, PRP4K, PRPF19, PRPF3, PRPF6, PRPF8, PSEN1, PSMC1, PSMC2, PSMC3, PSMC4, PSMC5, PSMC6, PSMD1, PSMD11, PSMD12,
PSMD13, PSMD2, PSMD3, PSTPIP2, PTBP1, PTBP2, PTBP3, PTK2, PTP4A1, PTPN1, PUM1, RAB10, RAB11B, RAB13, RAB14, RAB17, RAB18, RAB19, RAB1A, RAB21, RAB23, RAB2A, RAB33B, RAB35, RAB3GAP1,
RAB43, RAB5A, RAB5B, RAB5C, RAB6A, RAB7A, RAB8A, RAB9A, RABAC1, RABEP1, RABL3, RABL6, RAC1, RACGAP1, RACK1, RAD18, RAD50, RALA, RALB, RALY, RAN, RANBP1, RANBP17, RANBP2, RANGAP1,
RAP1A, RAP1GDS1, RAP2B, RAPGEF4, RASL11A, RAVER1, RBBP4, RBBP5, RBBP7, RBM14, RBM17, RBM39, RBM4, RBM45, RBM7, RBMX, RBX1, RCC1, RCOR1, RFC2, RFC3, RFC4, RFC5, RFX1, RFX5,
RHEB, RHOA, RHOT1, RHOT2, RIF1, RIMS1, RINT1, RMND1, RNF130, RNF17, RNF32-DT, ROCK2, RPA1, RPA2, RPA3, RPL13, RPL22, RPL24, RPL31, RPLP0, RPS13, RPS6KA4, RPS6KA5, RPS6KB2, RRAS2,
RSF1, RSU1, RTCB, RTN3, RUVBL1, RUVBL2, RXRB, SACM1L, SAR1A, SARNP, SART1, SCAF8, SCAMP1, SCAMP2, SCAMP3, SCARB2, SCFD1, SCFD2, SCP2, SCRIB, SCYL2, SDF4, SEC22B, SEC23A, SEC24C,
SEC31A, SEC61A1, SEC61B, SEH1L, SEL1L, SENP3, SEPTIN10, SEPTIN11, SEPTIN14, SEPTIN2, SEPTIN7, SEPTIN8, SEPTIN9, SERPINH1, SETX, SF3A1, SF3A2, SF3A3, SF3B1, SF3B2, SF3B3, SFI1, SFPQ, SFT2D3, SGK3,
SHB, SHC1, SHROOM3, SIAH2, SIGMAR1, SIN3A, SKP1, SLC25A33, SLC30A9, SMAD2, SMAD4, SMARCA5, SMARCAD1, SMARCB1, SMARCC1, SMARCC2, SMARCD1, SMARCE1, SMC1A, SMC2, SMC3, SMC4, SMCHD1, SMN2, SNAP23,
SNAPC4, SNF8, SNPH, SNRNP200, SNRNP40, SNRNP70, SNRPA, SNRPA1, SNRPD1, SNRPD3, SNRPE, SNW1, SNX1, SNX12, SNX13, SNX14, SNX2, SNX3, SNX4, SNX5, SPECC1L, SPEN, SPTAN1, SPTBN1, SREK1,
SRP54, SRP68, SRP72, SRRM1, SRSF1, SRSF4, SRSF7, SSUH2, STAB1, STAG1, STAG2, STAM, STAMBPL1, STARD10, STARD5, STAT1, STAT3, STEAP3, STK24, STOML2, STX12, STX16, STX17, STX18, STX3,
STX4, STX5, STXBP2, STXBP3, SUGT1, SUMO1, SUMO2, SUPT16H, SWAP70, SYK, SYMPK, SYNE2, SYNJ2BP, TAF15, TAF5L, TAGLN2, TANC2, TAP1, TAP2, TARDBP, TBC1D4, TBL1XR1, TCP1, TEC, TFRC,
THAP1, THAP11, THRAP3, THUMPD2, TIAL1, TJP1, TJP2, TLN1, TLN2, TM9SF1, TMED10, TMOD3, TMPO, TNFAIP2, TNFAIP8, TNPO1, TOM1, TOP1, TP53BP2, TPR, TRAP1, TRAPPC3, TRAPPC4, TRIM21, TRIM24,
TRIM28, TRIP13, TRMT1L, TRRAP, TRUB1, TSG101, TUBA1C, TUBA4A, TUBB, TUBB4B, TUBG1, TUBGCP2, TUBGCP3, TUBGCP4, TWF1, TXLNA, TXLNG, U2AF1, U2AF2, U2SURP, UBA5, UBC, UBE2M, UBE2N, UBE2S,
UBL4A, UBN1, UCHL3, UCHL5, UHRF1, ULK3, UMPS, UNC45A, UNC93B1, UPF1, UPF2, URGCP, USE1, USH1C, USO1, USP10, USP24, USP39, USP8, USP9X, VAC14, VAMP3, VAMP7, VAMP8, VAPA,
VAPB, VASP, VAV2, VIM, VIPAS39, VPS16, VPS18, VPS25, VPS26A, VPS28, VPS29, VPS33A, VPS33B, VPS35, VPS36, VPS37B, VPS4A, VPS4B, VPS51, VTA1, VTI1A, WASF2, WASHC2A, WASL, WDR18,
WDR33, WRNIP1, XPO4, XPO5, XPO7, XPOT, XRN2, YEATS4, YLPM1, YWHAE, ZBTB7C, ZC3H11A, ZC3HC1, ZFPL1, ZFYVE1, ZNF598, ZNF638, ZW10, ZWILCH, ZWINT

Gene set: TPX2
TPX2, microtubule-associated.  (NCBI Entrez Gene Database, 22974)
Link: http://www.ncbi.nlm.nih.gov/gene/22974
